small molecule binding
Escherichia coli K-12, Gene Ontology annotations

Binding to a small molecule, any low molecular weight, monomeric, non-encoded molecule.

Identifier: GO:0036094
Parent terms: is a binding
Child terms with annotated genes: acyl binding (1); selenium binding (1); oxygen binding (2); vitamin binding (82); ion binding (1035); organic acid binding (31); alcohol binding (1); monosaccharide binding (14); quinone binding (14); quaternary ammonium group binding (12); metal cluster binding (128); carbon monoxide binding (2); nitric oxide binding (1); heterocyclic compound binding (651); carbon dioxide binding (2)
Aspect: molecular function
Further genes annotated only to more specific terms: 1174
Evidence codes: EXP inferred from experiment; IDA direct assay; IMP mutant phenotype

Genes annotated directly (5):
- aceE (pyruvate dehydrogenase E1 component): enables, EXP PMID:16531404; EXP PMID:17635929
- ispU (ditrans,polycis-undecaprenyl-diphosphate synthase): enables, EXP PMID:11581264; EXP PMID:12756244
- PII-1: enables, IDA PMID:7629080; IMP PMID:9209053; IDA PMID:9737855
- qseC (sensor histidine kinase QseC): enables, EXP PMID:20594156
- uspE (universal stress protein E): enables, EXP PMID:26865045
